Organism: Drosophila melanogaster
Source: FlyBase phenotype annotations (phenotypic class, or the anatomical structure affected)

Genes whose perturbation gives this phenotype (2):
- ato (atonal): ato<unspecified> PMID:10375505
- Dark (Death-associated APAF1-related killer): Dark<1> PMID:16533943; Dark<2> PMID:16533943

Phenotype: chordotonal organ precursor cell
Precursor cell that gives rise to at least one cell of a chordotonal organ (Bodmer and Jan, 1987; Ghysen et al., 1986; zur Lage et al, 1997).
Identifier: FBbt:00005216
Parent terms: is a peripheral sensory precursor cell
